Organism: Homo sapiens
Source: Harmonizome dataset GeneRIF Biological Term Annotations
Set type: biological term
Association: gene-biological term associations from literature-supported statements describing functions of genes
Measurement: association by literature curation

Genes (124):
OLR1, F12, BDKRB2, RAC1, IL7, RASA1, CXCL8, ABCC1, CEACAM1, ANTXR2, NPM1, GAB1, NFKB1, HBA2, CRP, SELP, B4GALT2, VCAM1, C3, CDH13, VHL, TF, CP, STRA6, FABP5,
ABCB1, KDR, FUS, GCNT1, TEK, TXN, MAPK3, FGF2, IL18, F2, KITLG, EPAS1, C4A, CYBB, TIMP3, F3, EDN1, CRIM1, APOE, P2RY12, ADAMTS1, CAV1, AQP1, ADM2, WFS1,
PPARG, SLC2A1, FYN, KLK1, FLT1, MMP9, CACNA1G, AFP, VEGFA, PEPD, NRP2, TFPI, CDH5, PECAM1, ADGRA2, AKR1B1, AGTR1, EIF2AK4, KIT, FES, PTX3, AQP10, NOS3, ITGB1, C4B,
RHOA, KNG1, MTHFR, APOB, PPARGC1A, ABCG2, CDC42, EPO, TIAM1, CTTN, BMP4, RPH3A, CYP2C19, CSF3, GZMB, MAPK1, SERPINF1, FOXF1, SOD1, MVP, CD34, DSP, SHH, PDGFB, RPS6KB1,
ICAM1, MMP14, PRKCB, ITGA2, MMP2, RBP4, VWF, NPPB, DEFB4A, LIMA1, EGFR, DNAJC3, MIR155, VEGFD, MT2A, PXN, ARHGAP22, PLAGL1, SOX18, INHBA, PDGFA, LINC01081, PFN1, PLXDC2

Gene list: capillary
A capillary tube; especially: any of the smallest blood vessels connecting arterioles with venules and forming networks throughout the body. (BRENDA Tissue and Enzyme Source Ontology, BTO_0002045)
